GOBP_REGULATION_OF_ADIPOSE_TISSUE_DEVELOPMENT
Homo sapiens, MSigDB 2026.2.Hs, GO biological process

regulation of adipose tissue development

Exact source: GO:1904177

Members (27):
- ACVR2B (activin A receptor type 2B)
- CCDC18 (coiled-coil domain containing 18)
- CUL4A (cullin 4A)
- CUL4B (cullin 4B)
- DDB1 (damage specific DNA binding protein 1)
- GHRL (ghrelin and obestatin prepropeptide)
- INHBE (inhibin subunit beta E)
- KLF7 (KLF transcription factor 7)
- LPL (lipoprotein lipase)
- MIR138-1 (microRNA 138-1)
- NCOA1 (nuclear receptor coactivator 1)
- NCOA2 (nuclear receptor coactivator 2)
- NR1H4 (nuclear receptor subfamily 1 group H member 4)
- NSRP1 (nuclear speckle splicing regulatory protein 1)
- PARP1 (poly(ADP-ribose) polymerase 1)
- PLAAT3 (phospholipase A and acyltransferase 3)
- POU4F2 (POU class 4 homeobox 2)
- PPARG (peroxisome proliferator activated receptor gamma)
- PRKAA1 (protein kinase AMP-activated catalytic subunit alpha 1)
- RBX1 (ring-box 1)
- SACK1A (scaffolding CK1 anchoring protein A)
- SH3PXD2B (SH3 and PX domains 2B)
- SIRT1 (sirtuin 1)
- SORL1 (sortilin related receptor 1)
- SPI1 (Spi-1 proto-oncogene)
- TRPM4 (transient receptor potential cation channel subfamily M member 4)
- WDTC1 (WD and tetratricopeptide repeats 1)
